Gene set: Supraventricular Tachycardia
Species: Homo sapiens
Database: Harmonizome dataset DisGeNET Gene-Disease Associations
Description: Supraventricular tachycardia (SVT) is an abnormally increased heart rate (over 100 beats per minute at rest) with origin above the level of the ventricles. (Human Phenotype Ontology, HP_0004755)
Link: https://www.disgenet.org/browser/0/1/0/C0039240
Set type: disease
Association: gene-disease associations curated from genetic association studies
Measurement: genetic association by data aggregation from genome-wide association and other genetic association studies

Genes (50):
ABCC9, ACTB, AKAP9, BCS1L, CACNA1C, CACNA1D, CACNA1S, CACNA2D1, CACNB2, CALM2, CALR, CAP2, CHI3L1, CPB2, FSD1, FSD1L, GJA1, GPD1L, HCN4, IFNB1, IL6, JAK2, KCND3, KCNE3, KCNE5,
KCNJ2, KCNJ8, LMNA, MPI, MPL, MTHFR, NAA10, NPPC, PKP2, PROC, PROS1, PRSS27, PTPN11, RANGRF, RYR1, SCN10A, SCN1B, SCN2B, SCN3B, SCN5A, SERPINC1, SLMAP, TNNI3K, TRPM4, ZNF469
